Organism: Homo sapiens
Source: DSigDB
Evidence: approved drug, PubChem bioassay activity

Targets (83):
- MAPK1 (mitogen-activated protein kinase 1): Potency 22.3872 uM; Potency 25.1189 uM
- DRD2 (dopamine receptor D2): IC50 12.186 uM
- HSPB1 (heat shock protein family B (small) member 1): Ratio Potency (uM) 22.8157 uM; Ratio Potency (uM) 36.0216 uM
- AHR (aryl hydrocarbon receptor): AhR Potency (uM) 2.54292 uM; AhR Potency (uM) 5.44827 uM
- NFE2L2 (NFE2 like bZIP transcription factor 2): Ratio Potency (uM) 8.15189 uM; Ratio Potency (uM) 10.5901 uM
- PTAFR (platelet activating factor receptor): IC50 35.038 uM
- ADRB2 (adrenoceptor beta 2): EC50_MICROM 4.69 uM
- NR1H4 (nuclear receptor subfamily 1 group H member 4): IC50 3.24 uM; Ratio Potency (uM) 48.9662 uM
- PPARD (peroxisome proliferator activated receptor delta): Potency 48.9662 uM
- DRD3 (dopamine receptor D3): IC50 2.647 uM
- TDP1 (tyrosyl-DNA phosphodiesterase 1): Potency 6.5131 uM; Potency 8.0524 uM; Potency 10.1374 uM; Potency 12.9953 uM
- CYP2D6 (cytochrome P450 family 2 subfamily D member 6 (gene/pseudogene)): Potency 10.0 uM
- ADRA2B (adrenoceptor alpha 2B): IC50 8.159 uM
- KCNQ1 (potassium voltage-gated channel subfamily Q member 1)
- CYSLTR1 (cysteinyl leukotriene receptor 1): IC50 33.172 uM
- RAPGEF4 (Rap guanine nucleotide exchange factor 4): Potency 14.1254 uM
- ATXN2 (ataxin 2): Potency 25.1189 uM
- HRH2 (histamine receptor H2): IC50 5.165 uM
- SLC6A4 (solute carrier family 6 member 4): IC50 5.76 uM
- PPARG (peroxisome proliferator activated receptor gamma)
- HSP90AA1 (heat shock protein 90 alpha family class A member 1): AC50_uM 0.195 uM
- KCNH2 (potassium voltage-gated channel subfamily H member 2): IC50 3.01995 uM; Potency 11.2202 uM
- THPO (thrombopoietin): Potency 12.5893 uM
- CYP2C19 (cytochrome P450 family 2 subfamily C member 19): IC50 0.016 uM; Potency 10.0 uM
- BAZ2B (bromodomain adjacent to zinc finger domain 2B): Potency 22.3872 uM
- GPR55 (G protein-coupled receptor 55)
- CHRM2 (cholinergic receptor muscarinic 2): IC50 14.531 uM
- CYP17A1 (cytochrome P450 family 17 subfamily A member 1): Ki 0.0815 uM
- OPRM1 (opioid receptor mu 1): IC50 1.802 uM
- ADORA3 (adenosine A3 receptor): IC50 4.752 uM
- CYP51A1 (cytochrome P450 family 51 subfamily A member 1): IC50 0.13 uM
- OPRK1 (opioid receptor kappa 1): IC50 6.303 uM
- CA2 (carbonic anhydrase 2): IC50 30.103 uM
- ESR1 (estrogen receptor 1): Potency 6.4418 uM; Ratio Potency (uM) 7.76062 uM; Ratio Potency (uM) 8.59031 uM; Potency 15.4845 uM
- FYN (FYN proto-oncogene, Src family tyrosine kinase): IC50 31.851 uM
- SLC6A3 (solute carrier family 6 member 3): IC50 5.581 uM
- TACR2 (tachykinin receptor 2): IC50 10.15 uM
- ADORA1 (adenosine A1 receptor): IC50 13.42 uM
- TRPM2 (transient receptor potential cation channel subfamily M member 2): IC50 3.0 uM
- CYTH2 (cytohesin 2)
- TACR1 (tachykinin receptor 1): IC50 16.037 uM
- NR1I3 (nuclear receptor subfamily 1 group I member 3)
- AR (androgen receptor): AR Potency (uM) 11.3588 uM; Ratio Potency (uM) 11.4554 uM; Potency 13.8006 uM; AR Potency (uM) 15.956 uM
- HIF1A (hypoxia inducible factor 1 subunit alpha): Potency 5.0119 uM
- CBX1 (chromobox 1): Potency 0.0084 uM
- GMNN (geminin DNA replication inhibitor): Potency 14.3194 uM
- NPSR1 (neuropeptide S receptor 1): Potency 5.0119 uM; Potency 7.9433 uM
- ADRA1D (adrenoceptor alpha 1D): IC50 15.012 uM
- TBXAS1 (thromboxane A synthase 1): IC50 0.014 uM
- OPRD1 (opioid receptor delta 1): IC50 4.978 uM
- CHRM1 (cholinergic receptor muscarinic 1): IC50 6.869 uM
- CXCR1 (C-X-C motif chemokine receptor 1): IC50 2.0 uM; IC50 7.9 uM; IC50 10.8 uM
- CHRM3 (cholinergic receptor muscarinic 3): IC50 9.928 uM
- HTR6 (5-hydroxytryptamine receptor 6): IC50 12.543 uM
- ADRA2A (adrenoceptor alpha 2A): IC50 11.886 uM
- DRD1 (dopamine receptor D1): IC50 9.017 uM
- ADRB1 (adrenoceptor beta 1): IC50 11.279 uM
- AVPR2 (arginine vasopressin receptor 2): IC50 2.7 uM; IC50 15.1 uM
- HTR2B (5-hydroxytryptamine receptor 2B): IC50 11.604 uM
- ADORA2A (adenosine A2a receptor): IC50 12.711 uM
- CYP3A4 (cytochrome P450 family 3 subfamily A member 4): IC50 0.016 uM; Potency 0.0316 uM; Potency 0.0501 uM; Potency 0.1259 uM
- ADRB3 (adrenoceptor beta 3): IC50 7.208 uM
- HRH1 (histamine receptor H1): IC50 29.406 uM
- PPP1CA (protein phosphatase 1 catalytic subunit alpha)
- CCR4 (C-C motif chemokine receptor 4): IC50 1.6 uM
- KCNN4 (potassium calcium-activated channel subfamily N member 4): IC50 0.07 uM; IC50 0.36 uM
- TSHR (thyroid stimulating hormone receptor): Potency 39.8107 uM
- CYP2C9 (cytochrome P450 family 2 subfamily C member 9): IC50 0.016 uM; Potency 0.3162 uM; Potency 1.0 uM
- CYP19A1 (cytochrome P450 family 19 subfamily A member 1): IC50 0.0018 uM; Potency 4.522 uM; Potency 6.859 uM
- PTGS2 (prostaglandin-endoperoxide synthase 2): IC50 41.796 uM
- NR3C1 (nuclear receptor subfamily 3 group C member 1): IC50 3.258 uM; Potency 7.2278 uM
- KCNK3 (potassium two pore domain channel subfamily K member 3)
- DRD4 (dopamine receptor D4): IC50 19.919 uM
- HTR2C (5-hydroxytryptamine receptor 2C): IC50 14.472 uM
- TP53 (tumor protein p53): Ratio Potency (uM) 14.2999 uM; Potency 25.1189 uM
- ACHE (acetylcholinesterase (Yt blood group)): IC50 19.41 uM
- SLC12A5 (solute carrier family 12 member 5)
- HTR2A (5-hydroxytryptamine receptor 2A): IC50 11.142 uM
- SLC6A2 (solute carrier family 6 member 2): IC50 7.936 uM
- CYP1A2 (cytochrome P450 family 1 subfamily A member 2)
- CHRM4 (cholinergic receptor muscarinic 4): IC50 11.756 uM
- ABCB1 (ATP binding cassette subfamily B member 1)
- GLP1R (glucagon like peptide 1 receptor): Potency 10.0 uM

Compound: clotrimazole
